negative regulation of T-helper 2 cell differentiation
Gallus gallus, Gene Ontology annotations

Any process that stops, prevents, or reduces the frequency, rate or extent of T-helper 2 cell differentiation.

Identifier: GO:0045629
Synonyms: down regulation of T-helper 2 cell differentiation; down-regulation of T-helper 2 cell differentiation; downregulation of T-helper 2 cell differentiation
Parent terms: is a negative regulation of immune effector process; is a negative regulation of type 2 immune response; is a negative regulation of T-helper cell differentiation; is a regulation of T-helper 2 cell differentiation
Regulates: negatively regulates T-helper 2 cell differentiation
Aspect: biological process
Evidence codes: IEA electronic annotation; ISS sequence or structural similarity

Genes annotated directly (2):
- ANXA1 (annexin A1): involved in, IEA; ISS
- ASCL2 (achaete-scute family bHLH transcription factor 2): involved in, IEA
